Organism: Homo sapiens
Source: Harmonizome dataset GO Biological Process Annotations 2015
Set type: biological process

Genes (22):
- GNB1 (G protein subunit beta 1)
- ATP2B4 (ATPase plasma membrane Ca2+ transporting 4)
- PDE4D (phosphodiesterase 4D)
- IL1RN (interleukin 1 receptor antagonist)
- SLC9A1 (solute carrier family 9 member A1)
- PRKN (parkin RBR E3 ubiquitin protein ligase)
- APLP1 (amyloid beta precursor like protein 1)
- PDE4B (phosphodiesterase 4B)
- BDNF (brain derived neurotrophic factor)
- SNCA (synuclein alpha)
- STAR (steroidogenic acute regulatory protein)
- PRKACA (protein kinase cAMP-activated catalytic subunit alpha)
- ADCY6 (adenylate cyclase 6)
- LRRK2 (leucine rich repeat kinase 2)
- DRD5 (dopamine receptor D5)
- RYR2 (ryanodine receptor 2)
- KCNQ1 (potassium voltage-gated channel subfamily Q member 1)
- ABL1 (ABL proto-oncogene 1, non-receptor tyrosine kinase)
- SIRT2 (sirtuin 2)
- ADIPOQ (adiponectin, C1Q and collagen domain containing)
- GNG2 (G protein subunit gamma 2)
- DRD1 (dopamine receptor D1)

Set: cellular response to catecholamine stimulus
Any process that results in a change in state or activity of a cell (in terms of movement, secretion, enzyme production, gene expression, etc.) as a result of a catecholamine stimulus. A catecholamine is any of a group of biogenic amines that includes 4-(2-aminoethyl)pyrocatechol [4-(2-aminoethyl)benzene-1,2-diol] and derivatives formed by substitution. (Gene Ontology, GO_0071870)
Link: http://amigo.geneontology.org/amigo/term/GO:0071870
